Disease: Hermansky-Pudlak syndrome due to BLOC-1 deficiency
Species: Homo sapiens
Database: Orphanet rare diseases and associated genes
Description: A form of Hermansky-Pudlak syndrome characterized by syndromic ocular or oculocutaneous albinism which may present with bleeding diathesis, and in some cases granulomatous colitis or immunodeficiency, but no pulmonary fibrosis.
Identifier: ORPHA:231531
Parent terms: is a Hermansky-Pudlak syndrome

Associated genes (4):
- BLOC1S3 (biogenesis of lysosomal organelles complex 1 subunit 3): disease-causing germline mutation(s), PMID:16420244 PMID:27514596 PMID:20301464
- BLOC1S5 (biogenesis of lysosomal organelles complex 1 subunit 5): disease-causing germline mutation(s), PMID:16420244 PMID:27514596 PMID:20301464
- BLOC1S6 (biogenesis of lysosomal organelles complex 1 subunit 6): disease-causing germline mutation(s), PMID:16420244 PMID:27514596 PMID:20301464
- DTNBP1 (dystrobrevin binding protein 1): disease-causing germline mutation(s), PMID:12923531
